# blood circulation

Organism: Bos taurus
Source: Gene Ontology annotations
Aspect: biological process
Evidence codes: IBA biological aspect of ancestor; IEA electronic annotation

The flow of blood through the body of an animal, enabling the transport of nutrients to the tissues and the removal of waste products.

Genes annotated directly (1):
- F5 (coagulation factor V): involved in, IBA

Genes annotated directly: involved in, IEA (5):
ACVRL1, EDNRB, EDNRA, UTS2R, ATP1A2

Further genes annotated to more specific terms (153):
EMILIN1, SGCD, ADRB2, ITGA4, TNNT2, DOCK5, ANGPT1, TJP2, P2RY2, SERPINF2, AVPR2, SCN3B, OXTR, PDE3A, ACE2, NOS2, AVPR1A, UTS2, HTR7, AVP, SCN11A, NPFF, MYH7, P2RX4, SCN4B,
CPS1, BMPR2, GATA6, KNG1, GPR4, TCAP, ADRA1B, EDN2, FGG, NPPB, ATP1B1, AVPR1B, VAMP2, AGT, ACTC1, ROCK1, SCN1A, RANGRF, HRH2, ADRA2C, DRD5, GPX1, GCLM, ANPEP, RYR2,
EDN1, DDAH1, F2RL1, AGTRAP, DRD1, HRH1, REN, SCN1B, ADORA2B, UTS2B, MYLK, SCN2B, KCNMA1, CSRP3, ENPEP, PDE2A, AGTR2, CORIN, TBXA2R, TJP3, MME, AGTR1, SLC2A5, KCNJ2, SOD1,
CTNNBIP1, ADRB3, LRP5, DLL1, PTPRJ, PIK3CA, SNTA1, ADM, GNA11, GNA12, CARTPT, CALHM5, WNK4, ADRA2B, ITGB1, RAMP2, PRCP, APOE, MYL12A, CDH5, SGCG, NOS1, ACE3, BMP6, PREP,
KCNK3, QRFP, GNA13, ADRB1, TNNI3, ADRA2A, MYL3, GPR37L1, SCN5A, KCNQ1, ADIPOQ, HTR2B, SVEP1, A0AAF6ZA83, DNM1L, BCR, ADRA1D, HTR1D, CACNA2D1, EDN3, NPR3, NPPA, OR51E2, TPM1, ADRA1A,
HTR1B, ZDHHC21, APLN, KCNH2, TNNI1, GRK2, TGFB1, ITGB1BP1, MYL7, ACE, GCH1, NPR1, ID2, GSN, TNNC1, KCNJ5, SPX, ANK2, KCNA5, NOS3, MYL2, SCPEP1, DOCK4, F2R, TAC3,
WNK1, HTR1A, CASR

Identifier: GO:0008015
Parent terms: is a circulatory system process
Child terms with annotated genes: regulation of blood pressure (68); regulation of vascular permeability (18); heart contraction (39); blood vessel diameter maintenance (60)
